# MKI67 (marker of proliferation Ki-67)

Organism: Homo sapiens
Source: TransmiR v3, ChIP-seq

Level 1: binding at a predicted promoter (2):
hsa-mir-4485, hsa-mir-12136
